Organism: Danio rerio
Source: Alliance of Genome Resources curated wild-type expression (part 5 of 5)
Aspect: zebrafish anatomy

Genes expressed here, continued:
- dtna: (Pharyngula:Prim-5, RNA in situ) PMID:18042440
- lhfpl6: (Pharyngula:Prim-5, RNA in situ); (Segmentation:26+ somites, RNA in situ); 1 more
- znf865: (Adult, RNA in situ) PMID:25556858
- xbp1: (Adult, RNA in situ) PMID:25556858
- bmal2: (Adult, RNA in situ) PMID:25556858
- dcc: (Pharyngula:Prim-5, RNA in situ) PMID:11677060; (Segmentation:14-19 somites, RNA in situ) PMID:11677060; 1 more
- mpp2b: (Pharyngula:Prim-25, RNA in situ); (Pharyngula:Prim-5, RNA in situ); 3 more
- pin1: (Pharyngula:Prim-5, RNA in situ) PMID:28426725; (Pharyngula:Prim-5, immunohistochemistry) PMID:28426725; 3 more
- penka (proenkephalin a): (Hatching:Long-pec, RNA in situ); (Pharyngula:Prim-5, RNA in situ); 3 more
- sult6b1: (Pharyngula:High-pec, RNA in situ); (Hatching:Long-pec, RNA in situ)
- sc:d189: (Hatching:Long-pec, RNA in situ); (Pharyngula:High-pec, RNA in situ)
- amigo1 (adhesion molecule with Ig like domain 1): (Segmentation:20-25 somites, RNA in situ); (Pharyngula:Prim-5, immunohistochemistry) PMID:21527633; 2 more
- rgs7a: (Pharyngula:Prim-15, RNA in situ); (Pharyngula:Prim-25, RNA in situ); 3 more
- ehd4: (Segmentation:14-19 somites, RNA in situ); (Pharyngula:Prim-25, RNA in situ); 4 more
- arhgap29b: (Segmentation:20-25 somites, RNA in situ); (Pharyngula:Prim-5, RNA in situ); 1 more
- dact3a: (Segmentation:14-19 somites, RNA in situ) PMID:25266145
- malat1: (Pharyngula:Prim-5, RNA in situ) PMID:30248354
- fkbp1b: (Pharyngula:Prim-15, RNA in situ); (Pharyngula:High-pec, RNA in situ); 5 more
- erg: (Adult, RNA in situ) PMID:25556858
- notch1a (notch receptor 1a): (Pharyngula:Prim-5, RNA in situ) PMID:29276941; (Adult, RNA in situ) PMID:20534844
- kiss1rb: (Adult, RT-PCR) PMID:18509165
- zic1: (Segmentation:14-19 somites, RNA in situ); (Segmentation:14-19 somites, RNA in situ) PMID:18191121; 15 more
- ucn1: (Larval:Protruding-mouth, RNA in situ) PMID:32581684
- zdhhc22: (Adult, RNA in situ) PMID:25556858
- aqp10b: (Pharyngula:Prim-5, RNA in situ) PMID:30951885
- ptena: (Pharyngula:Prim-5, RNA in situ) PMID:16193492
- xpa (xeroderma pigmentosum, complementation group A): (Adult, RNA in situ) PMID:25556858
- igfbp1a: (Segmentation:14-19 somites, RNA in situ)
- znf385b (zinc finger protein 385B): (Pharyngula:Prim-25, RNA in situ); (Hatching:Long-pec, RNA in situ); 2 more
- pth2ra: (Larval:Day 6, RNA in situ) PMID:41406966
- robo3: (Segmentation:20-25 somites, RNA in situ); (Segmentation:26+ somites, RNA in situ); 4 more
- cars1: (Pharyngula:Prim-5, RNA in situ) PMID:34872004; (Hatching:Long-pec, RNA in situ) PMID:34872004
- oprm1: (Hatching:Long-pec, RNA in situ) PMID:29301275; (Hatching:Long-pec, RNA in situ) PMID:23226419; 3 more
- sox12 (SRY-box transcription factor 12): (Adult, RNA in situ) PMID:25556858
- fxyd6 (FXYD domain containing ion transport regulator 6): (Pharyngula:Prim-5, RNA in situ) PMID:17530925
- atxn7: (Larval:Day 5, RNA in situ) PMID:23226359
- unc5db (unc-5 netrin receptor Db): (Pharyngula:Prim-5, RNA in situ) PMID:23806443; (Hatching:Long-pec, RNA in situ) PMID:23806443; 1 more
- im:7159004: (Segmentation:26+ somites, RNA in situ); (Segmentation:20-25 somites, RNA in situ); 1 more
- smad2: (Adult, RNA in situ) PMID:25556858
- gmnn: (Hatching:Long-pec, RNA in situ); (Pharyngula:High-pec, RNA in situ)
- abcc5: (Pharyngula:Prim-5, RNA in situ) PMID:20869459
- plxna3: (Pharyngula:Prim-5, RNA in situ) PMID:17475806
- drd4a: (Pharyngula:Prim-25, RNA in situ) PMID:16764679
- pomt2: (Pharyngula:Prim-15, RNA in situ) PMID:18632251
- tsga10: (Pharyngula:Prim-15, RNA in situ) PMID:32149372; (Segmentation:14-19 somites, RNA in situ) PMID:32149372; 1 more
- nefma: (Adult, RNA in situ) PMID:25556858
- igf2r: (Pharyngula:Prim-5, RNA in situ) PMID:16411117; (Larval:Protruding-mouth, RNA in situ) PMID:16411117; 2 more
- waslb: (Adult, RNA in situ) PMID:25556858
- wnt7ba: (Segmentation:10-13 somites, RNA in situ) PMID:21300182; (Segmentation:20-25 somites, RNA in situ) PMID:21300182; 2 more
- myt1a: (Adult, RNA in situ) PMID:25556858
- batf: (Adult, RNA in situ) PMID:25556858
- rtn4rl2b (reticulon 4 receptor-like 2b): (Pharyngula:High-pec, RNA in situ); (Hatching:Long-pec, RNA in situ); 6 more
- btg1: (Segmentation:14-19 somites, RNA in situ); (Pharyngula:Prim-5, RNA in situ); 2 more
- ctsf (cathepsin F): (Segmentation:20-25 somites, RNA in situ); (Pharyngula:Prim-5, RNA in situ); 1 more
- ldb2b: (Pharyngula:Prim-5, RNA in situ) PMID:9507128
- memo1: (Segmentation:14-19 somites, RNA in situ)
- cntn2: (Pharyngula:Prim-25, RNA in situ) PMID:21610027
- dlx1a: (Segmentation:26+ somites, RNA in situ); (Hatching:Long-pec, RNA in situ) PMID:20658694; 14 more
- flrt2: (Pharyngula:High-pec, RNA in situ); (Hatching:Long-pec, RNA in situ) PMID:37259881; 4 more
- sfrp5 (secreted frizzled-related protein 5): (Pharyngula:Prim-15, RNA in situ); (Segmentation:14-19 somites, RNA in situ) PMID:16504595; 9 more
- mien1: (Pharyngula:Prim-5, RNA in situ); (Segmentation:26+ somites, RNA in situ); 1 more
- cited4b: (Segmentation:26+ somites, RNA in situ); (Pharyngula:Prim-15, RNA in situ); 5 more
- ikzf4: (Adult, RNA in situ) PMID:25556858
- mafba: (Adult, RNA in situ) PMID:25556858
- pou3f2b: (Pharyngula:Prim-15, RNA in situ); (Pharyngula:Prim-5, RNA in situ); 6 more
- slc17a6b (solute carrier family 17 member 6b): (Hatching:Long-pec, RNA in situ); (Pharyngula:High-pec, RNA in situ); 1 more
- aqp4: (Adult, RT-PCR) PMID:20853506
- elfn1b: (Pharyngula:High-pec, RNA in situ); (Pharyngula:Prim-15, RNA in situ); 6 more
- ncs1a: (Larval:Day 4, RNA in situ) PMID:15898063; (Pharyngula:Prim-25, RNA in situ); 3 more
- rfx2: (Segmentation:26+ somites, RNA in situ); (Pharyngula:Prim-5, RNA in situ); 1 more
- nr4a3: (Pharyngula:Prim-15, RNA in situ); (Adult, RNA in situ) PMID:25556858; 7 more
- dlx2a: (Segmentation:26+ somites, RNA in situ); (Hatching:Long-pec, RNA in situ) PMID:25105228; 49 more
- atf7a: (Adult, RNA in situ) PMID:25556858
- dbx1a (developing brain homeobox 1a): (Adult, RNA in situ) PMID:25556858
- abca5: (Pharyngula:Prim-15, RNA in situ); (Segmentation:26+ somites, RNA in situ); 3 more
- pou3f3a: (Segmentation:26+ somites, RNA in situ); (Pharyngula:Prim-25, RNA in situ); 7 more
- adipor2: (Adult, RNA in situ) PMID:30843204
- her4.1: (Segmentation:10-13 somites, RNA in situ) PMID:25179866; (Adult, RNA in situ) PMID:27783951; 5 more
- smox: (Pharyngula:Prim-25, RNA in situ); (Pharyngula:Prim-15, RNA in situ)
- kdm5c: (Adult, RNA in situ) PMID:25556858
- foxo6a: (Pharyngula:Prim-5, RNA in situ)
- nlgn4xb (neuroligin 4 X-linked b): (Pharyngula:Prim-5, RNA in situ) PMID:20063411
- ccdc85b (coiled-coil domain containing 85B): (Segmentation:14-19 somites, RNA in situ)
- zgc:123010: (Adult, RNA in situ) PMID:25556858
- cdkn1ca: (Pharyngula:Prim-15, RNA in situ); (Pharyngula:Prim-25, RNA in situ); 4 more
- diras1b: (Larval:Protruding-mouth, RNA in situ) PMID:26635085; (Pharyngula:Prim-25, RNA in situ) PMID:26635085; 1 more
- rybpa: (Pharyngula:Prim-15, RNA in situ); (Pharyngula:Prim-5, RNA in situ); 4 more
- scxa: (Adult, RNA in situ) PMID:25556858
- dpm3: (Pharyngula:Prim-5, RNA in situ) PMID:27291147
- dbx1b: (Pharyngula:Prim-25, RNA in situ); (Pharyngula:High-pec, RNA in situ); 6 more
- ddb2: (Segmentation:14-19 somites, RNA in situ); (Pharyngula:Prim-25, RNA in situ); 4 more
- zbedx: (Adult, RNA in situ) PMID:25556858
- rhbdl3: (Pharyngula:Prim-25, RNA in situ); (Pharyngula:Prim-15, RNA in situ)
- zfp36l1a: (Segmentation:26+ somites, RNA in situ); (Segmentation:14-19 somites, RNA in situ); 7 more
- adgrl3.2: (Hatching:Long-pec, RNA in situ) PMID:22508465
- zgc:171599: (Adult, RNA in situ) PMID:25556858
- rab11fip4a: (Pharyngula:Prim-5, RNA in situ); (Pharyngula:Prim-25, RNA in situ); 5 more
- vax2: (Pharyngula:Prim-5, RNA in situ) PMID:38378191
- notch1b: (Segmentation:14-19 somites, RNA in situ); (Larval:Day 5, RNA in situ) PMID:23863484; 2 more
- znf365: (Adult, RNA in situ) PMID:25556858
- cfdp1: (Larval:Protruding-mouth, RNA in situ) PMID:29107067; (Larval:Day 5, RNA in situ) PMID:29107067; 2 more
- arhgap19: (Hatching:Long-pec, RNA in situ) PMID:41086021
- ntrk2a: (Pharyngula:Prim-5, RNA in situ) PMID:29322524; (Hatching:Long-pec, RNA in situ) PMID:29322524; 1 more
- setd4 (SET domain containing 4): (Adult, RNA in situ) PMID:25556858
- sp8b: (Segmentation:20-25 somites, RNA in situ); (Segmentation:14-19 somites, RNA in situ); 8 more
- mir9-5: (Hatching:Long-pec, RNA in situ) PMID:26673698; (Pharyngula:Prim-5, RNA in situ) PMID:26673698; 1 more
- uncx: (Pharyngula:Prim-5, RNA in situ) PMID:31193955; (Segmentation:14-19 somites, RNA in situ) PMID:31193955; 2 more
- tbx2b: (Adult, RNA in situ) PMID:25556858
- onecut1 (one cut homeobox 1): (Segmentation:20-25 somites, RNA in situ); (Segmentation:26+ somites, RNA in situ); 6 more
- qki2: (Segmentation:14-19 somites, RNA in situ); (Segmentation:26+ somites, RNA in situ); 2 more
- th: (Pharyngula:Prim-5, immunohistochemistry) PMID:18822380; (Larval:Day 4, RNA in situ) PMID:19234064; 16 more
- lzic: (Pharyngula:Prim-5, RNA in situ) PMID:15932753
- slc12a2: (Adult, RT-PCR) PMID:27453477
- nptx2a: (Larval:Day 6, RNA in situ) PMID:25466900; (Hatching:Long-pec, RNA in situ) PMID:25466900; 1 more
- epdr1 (ependymin related 1): (Pharyngula:Prim-5, RNA in situ) PMID:27725766
- slc16a8: (Adult, RNA in situ) PMID:25556858
- fzd8a: (Hatching:Long-pec, RNA in situ) PMID:19595791
- fnbp1l (formin binding protein 1 like): (Segmentation:26+ somites, RNA in situ); (Segmentation:20-25 somites, RNA in situ); 1 more
- usf1: (Adult, RNA in situ) PMID:25556858
- gria3b: (Hatching:Long-pec, RNA in situ) PMID:18224707; (Larval:Protruding-mouth, RNA in situ) PMID:18224707
- celsr1a: (Segmentation:26+ somites, RNA in situ) PMID:35213071; (Hatching:Long-pec, RNA in situ) PMID:35213071; 2 more
- kcnj9: (Pharyngula:Prim-5, RNA in situ) PMID:34558132
- atf3: (Adult, RNA in situ) PMID:25556858
- hoxa9b: (Adult, RNA in situ) PMID:25556858
- fign: (Pharyngula:Prim-25, RNA in situ) PMID:33069857; (Pharyngula:Prim-25, RNA in situ); 7 more
- nr6a1a: (Pharyngula:Prim-5, RNA in situ); (Segmentation:26+ somites, RNA in situ); 1 more
- zgc:91944: (Adult, RNA in situ) PMID:25556858
- aggf1: (Adult, RNA in situ) PMID:25556858; (Pharyngula:Prim-5, RNA in situ) PMID:23197652
- wnt7aa: (Pharyngula:Prim-5, RNA in situ) PMID:21300182; (Hatching:Long-pec, RNA in situ) PMID:21300182; 1 more
- gpm6aa: (Pharyngula:Prim-5, RNA in situ) PMID:16289898
- kif5c: (Pharyngula:Prim-5, RNA in situ) PMID:23684767
- pcdh1b: (Larval:Protruding-mouth, RNA in situ) PMID:22001682; (Pharyngula:Prim-25, RNA in situ) PMID:22001682
- gfi1ab: (Adult, RNA in situ) PMID:19646228
- pum3: (Segmentation:14-19 somites, RNA in situ)
- maml1 (mastermind-like transcriptional coactivator 1): (Adult, RNA in situ) PMID:20534844
- emx2: (Segmentation:14-19 somites, RNA in situ) PMID:16818451; (Segmentation:14-19 somites, RNA in situ) PMID:8592638; 9 more
- mir9-4 (microRNA 9-4): (Hatching:Long-pec, RNA in situ) PMID:26673698; (Pharyngula:Prim-5, RNA in situ) PMID:26673698
- alx1: (Adult, RNA in situ) PMID:25556858
- comtb: (Adult, RNA in situ) PMID:28844929; (Adult, RT-PCR) PMID:28844929
- chac1 (ChaC glutathione specific gamma-glutamylcyclotransferase 1): (Larval:Protruding-mouth, RNA in situ) PMID:31189567
- trim46a: (Pharyngula:Prim-5, RNA in situ) PMID:33717417
- ncs1b: (Larval:Day 5, RNA in situ) PMID:15898063; (Pharyngula:Prim-25, RNA in situ) PMID:15898063; 1 more
- taf11: (Adult, RNA in situ) PMID:25556858
- yy1b: (Adult, RNA in situ) PMID:25556858
- id:ibd1132: (Pharyngula:Prim-5, RNA in situ)
- zc3h13: (Adult, RNA in situ) PMID:25556858
- rnf2: (Adult, RNA in situ) PMID:25556858
- btbd2b: (Adult, RNA in situ) PMID:25556858
- ppat (phosphoribosyl pyrophosphate amidotransferase): (Pharyngula:Prim-5, RNA in situ); (Segmentation:26+ somites, RNA in situ); 1 more
- slc6a1a: (Adult, RT-PCR) PMID:27453477
- foxp4: (Pharyngula:Prim-5, RNA in situ)
- slc1a6: (Adult, RT-PCR) PMID:19941938
- nog2: (Segmentation:10-13 somites, RNA in situ) PMID:10491267
- lhx8a: (Pharyngula:High-pec, RNA in situ); (Adult, RNA in situ) PMID:19646228; 6 more
- sipa1l2b: (Pharyngula:High-pec, RNA in situ); (Pharyngula:Prim-5, RNA in situ); 6 more
- csdc2a: (Pharyngula:Prim-25, RNA in situ); (Segmentation:20-25 somites, RNA in situ); 4 more
- hspa12b: (Segmentation:10-13 somites, RNA in situ) PMID:16968741; (Pharyngula:Prim-5, RNA in situ) PMID:16968741; 1 more
- cgnb: (Segmentation:14-19 somites, RNA in situ)
- polr3c: (Adult, RNA in situ) PMID:25556858
- si:ch211-202p1.5: (Segmentation:20-25 somites, RNA in situ); (Pharyngula:Prim-5, RNA in situ); 2 more
- lhx5: (Hatching:Long-pec, RNA in situ) PMID:32581684; (Hatching:Long-pec, RNA in situ) PMID:25520628; 1 more
- tcf3b: (Adult, RNA in situ) PMID:25556858
- kdm7aa: (Segmentation:14-19 somites, RNA in situ)
- jun: (Adult, RNA in situ) PMID:25556858
- dachc: (Adult, RNA in situ) PMID:25556858
- tac1: (Pharyngula:High-pec, RNA in situ) PMID:23528978; (Pharyngula:High-pec, RNA in situ); 2 more
- elf3: (Larval:Protruding-mouth, RNA in situ) PMID:36383615
- phf20l1: (Adult, RNA in situ) PMID:25556858
- lhx1b: (Pharyngula:Prim-5, RNA in situ) PMID:9264264
- ccdc3b: (Hatching:Long-pec, RNA in situ); (Pharyngula:High-pec, RNA in situ)
- syn2b (synapsin IIb): (Pharyngula:Prim-15, RNA in situ) PMID:25239370; (Pharyngula:Prim-15, RNA in situ) PMID:24218366; 1 more
- slc12a5b: (Adult, RT-PCR) PMID:27453477
- kat7b: (Adult, RNA in situ) PMID:25556858
- mier3b: (Adult, RNA in situ) PMID:25556858
- dld: (Pharyngula:Prim-5, RNA in situ) PMID:21937870; (Adult, RNA in situ) PMID:20534844; 1 more
- camk2a: (Hatching:Long-pec, RNA in situ); (Larval:Day 5, RNA in situ); 1 more
- ppargc1a: (Pharyngula:Prim-5, RNA in situ) PMID:17997606; (Hatching:Long-pec, RNA in situ); 3 more
- phf3 (PHD finger protein 3): (Adult, RNA in situ) PMID:25556858
- zdhhc8b (zDHHC palmitoyltransferase 8b): (Adult, RNA in situ) PMID:25556858
- optn: (Adult, RNA in situ) PMID:25556858
- gbx1: (Pharyngula:Prim-15, RNA in situ); (Pharyngula:High-pec, RNA in situ); 2 more
- snap25a: (Adult, RNA in situ) PMID:25556858
- celsr3: (Segmentation:14-19 somites, RNA in situ) PMID:35213071
- prkcba: (Segmentation:26+ somites, RNA in situ); (Pharyngula:Prim-5, RNA in situ); 4 more
- adora2ab: (Pharyngula:Prim-25, RNA in situ) PMID:19070682; (Hatching:Long-pec, RNA in situ) PMID:19070682
- nc.terc: (Larval:Day 6, RNA-seq) PMID:32117990; (Larval:Days 7-13, RNA-seq) PMID:32117990; 5 more
- ssbp3a: (Adult, RNA in situ) PMID:25556858
- kirrel2: (Segmentation:14-19 somites, RNA in situ)
- mag: (Hatching:Long-pec, RNA in situ); (Pharyngula:Prim-15, RNA in situ); 6 more
- fgfr1a: (Pharyngula:Prim-5, RNA in situ) PMID:19733072; (Pharyngula:Prim-25, RNA in situ); 4 more
- irf2bp2b: (Segmentation:20-25 somites, RNA in situ); (Pharyngula:Prim-5, RNA in situ); 1 more
- wu:fq19e02: (Pharyngula:Prim-5, RNA in situ)
- her2: (Pharyngula:Prim-5, RNA in situ); (Pharyngula:Prim-5, RNA in situ) PMID:25446033; 1 more
- fgfr2: (Adult, RNA in situ) PMID:18666124
- shha (sonic hedgehog signaling molecule a): (Pharyngula:Prim-5, RNA in situ) PMID:8269519; (Segmentation:14-19 somites, RNA in situ) PMID:17998248; 1 more
- lingo1b: (Segmentation:20-25 somites, RNA in situ); (Segmentation:26+ somites, RNA in situ); 2 more
- nr4a1: (Adult, RNA in situ) PMID:25556858
- ndst3: (Pharyngula:Prim-5, RNA in situ) PMID:36503154
- ppm1e: (Hatching:Long-pec, RNA in situ) PMID:17169323
- mkxa: (Pharyngula:Prim-5, RNA in situ) PMID:20014404
- il1rapl1b: (Hatching:Pec-fin, RNA in situ) PMID:18657618
- nr2f1a: (Pharyngula:Prim-15, RNA in situ); (Pharyngula:Prim-25, RNA in situ); 12 more
- cebp1: (Pharyngula:Prim-15, RNA in situ); (Pharyngula:Prim-25, RNA in situ)
- tbx6: (Adult, RNA in situ) PMID:25556858
- hmgb3b: (Adult, RNA in situ) PMID:25556858
- mpp7a: (Segmentation:14-19 somites, RNA in situ) PMID:10446262
- slc1a8b: (Adult, RT-PCR) PMID:19941938
- dnmt1: (Pharyngula:Prim-15, RNA in situ); (Pharyngula:Prim-25, RNA in situ)
- foxg1b: (Pharyngula:Prim-5, RNA in situ) PMID:22210625
- npffr1l1: (Adult, RT-PCR) PMID:33485851
- tfap2d (transcription factor AP-2 delta (activating enhancer binding protein 2 delta)): (Adult, RNA in situ) PMID:25556858
- prune2: (Larval:Protruding-mouth, RNA in situ) PMID:28300657; (Larval:Day 4, RNA in situ) PMID:28300657; 5 more
- hycc1: (Hatching:Long-pec, RNA in situ); (Larval:Day 5, RNA in situ); 6 more
- crabp2a: (Segmentation:20-25 somites, RNA in situ); (Pharyngula:Prim-5, RNA in situ); 3 more
- neurog1: (Segmentation:26+ somites, RNA in situ); (Pharyngula:Prim-25, RNA in situ); 16 more
- sb:eu956: (Segmentation:14-19 somites, RNA in situ)
- nr2c1: (Adult, RNA in situ) PMID:25556858
- cdon (cell adhesion associated, oncogene regulated): (Pharyngula:Prim-5, RNA in situ) PMID:21115611; (Pharyngula:Prim-5, RNA in situ); 7 more
- kiss1ra: (Adult, RT-PCR) PMID:18509165
- yeats4: (Adult, RNA in situ) PMID:25556858
- mta2: (Adult, RNA in situ) PMID:25556858
- cd276 (CD276 molecule): (Hatching:Pec-fin, immunohistochemistry) PMID:25490391
- rs1a: (Hatching:Long-pec, RNA in situ); (Pharyngula:Prim-25, RNA in situ); 2 more
- lrig1: (Hatching:Long-pec, RNA in situ); (Pharyngula:High-pec, RNA in situ)
- fzd8b (frizzled class receptor 8b): (Segmentation:14-19 somites, RNA in situ)
- epc1b: (Adult, RNA in situ) PMID:25556858
- adcyap1b: (Pharyngula:Prim-25, RNA in situ) PMID:18003738; (Larval:Protruding-mouth, RNA in situ) PMID:19166982; 9 more
- znf395a (zinc finger protein 395a): (Adult, RNA in situ) PMID:25556858
- mideasb: (Adult, RNA in situ) PMID:25556858
- rab5b: (Pharyngula:High-pec, RNA in situ); (Pharyngula:Prim-15, RNA in situ); 5 more
- sema6cb (semaphorin 6Cb): (Larval:Protruding-mouth, RNA in situ) PMID:21094219; (Hatching:Long-pec, RNA in situ) PMID:21094219; 2 more
- csnk1db (casein kinase 1, delta b): (Segmentation:14-19 somites, RNA in situ) PMID:18064361; (Pharyngula:Prim-5, RNA in situ) PMID:18064361; 1 more
- sb:cb1042: (Segmentation:14-19 somites, RNA in situ)
- necab2: (Hatching:Long-pec, RNA in situ) PMID:35909444; (Larval:Day 4, RNA in situ) PMID:35909444; 1 more
- gmfb: (Adult, RNA in situ) PMID:29655639
- her4.2: (Segmentation:20-25 somites, RNA in situ); (Segmentation:26+ somites, RNA in situ); 4 more
- nsmfb (NMDA receptor synaptonuclear signaling and neuronal migration factor b): (Pharyngula:Prim-15, RNA in situ) PMID:19097186; (Hatching:Long-pec, RNA in situ) PMID:19097186; 2 more
- jag1a: (Adult, RNA in situ) PMID:20534844
- zc3h6: (Adult, RNA in situ) PMID:25556858
- bcl11bb: (Pharyngula:Prim-5, RNA in situ); (Pharyngula:Prim-25, RNA in situ); 5 more
- gria4b: (Hatching:Long-pec, RNA in situ); (Hatching:Long-pec, RNA in situ) PMID:18224707; 1 more
- slc1a2b: (Larval:Day 5, RNA in situ) PMID:34716961; (Adult, RT-PCR) PMID:19941938
- necab1: (Pharyngula:Prim-15, RNA in situ) PMID:19035353
- mapta: (Segmentation:14-19 somites, RNA in situ) PMID:19584432; (Pharyngula:Prim-5, RNA in situ) PMID:19584432
- adgrl3.1: (Pharyngula:Prim-25, RNA in situ) PMID:27692237; (Hatching:Long-pec, RNA in situ) PMID:27692237
- zdhhc16a: (Adult, RNA in situ) PMID:25556858
- dennd6b: (Pharyngula:Prim-5, RNA in situ); (Segmentation:26+ somites, RNA in situ); 3 more
- gtf2h4: (Adult, RNA in situ) PMID:25556858
- atf4b: (Adult, RNA in situ) PMID:25556858
- prox1a: (Adult, RNA in situ) PMID:25556858
- setd3: (Adult, RNA in situ) PMID:25556858
- uncx4.1 (Unc4.1 homeobox (C. elegans)): (Pharyngula:Prim-5, RNA in situ) PMID:31193955; (Segmentation:14-19 somites, RNA in situ) PMID:31193955; 2 more
- gata3: (Adult, RNA in situ) PMID:23168169
- calm1b: (Segmentation:26+ somites, RNA in situ); (Pharyngula:Prim-15, RNA in situ); 3 more
- dla: (Hatching:Long-pec, RNA in situ); (Adult, RNA in situ) PMID:20534844; 8 more
- gsx2: (Hatching:Long-pec, RNA in situ) PMID:32928905; (Larval:Protruding-mouth, RNA in situ) PMID:32928905; 3 more
- id1: (Adult, RNA in situ) PMID:25556858
- tiparp (TCDD-inducible poly(ADP-ribose) polymerase): (Adult, RNA in situ) PMID:25556858
- lrrtm1: (Segmentation:20-25 somites, RNA in situ); (Segmentation:26+ somites, RNA in situ); 6 more
- hira: (Adult, RNA in situ) PMID:25556858
- cxcr4b: (Segmentation:20-25 somites, RNA in situ); (Pharyngula:Prim-5, RNA in situ); 3 more
- dll4: (Adult, RNA in situ) PMID:20534844
- runx1t1: (Adult, RNA in situ) PMID:25556858
- stra6: (Segmentation:20-25 somites, RNA in situ); (Pharyngula:Prim-15, RNA in situ); 4 more
- sipa1l1 (signal-induced proliferation-associated 1 like 1): (Pharyngula:Prim-15, RNA in situ); (Pharyngula:Prim-25, RNA in situ); 2 more
- traf4a (tnf receptor-associated factor 4a): (Pharyngula:Prim-25, RNA in situ) PMID:15749085; (Pharyngula:High-pec, RNA in situ) PMID:15749085; 2 more
- cyb5d1: (Segmentation:14-19 somites, RNA in situ)
- foxn4: (Adult, RNA in situ) PMID:15464224
- foxo3a: (Hatching:Long-pec, RNA in situ) PMID:20674670
- id4: (Segmentation:14-19 somites, RNA in situ); (Pharyngula:Prim-5, RNA in situ); 5 more
- comta: (Adult, RT-PCR) PMID:28844929; (Adult, RNA in situ) PMID:28844929
- sulf1: (Pharyngula:Prim-25, RNA in situ) PMID:20981828; (Hatching:Long-pec, RNA in situ) PMID:20981828; 1 more
- rrad: (Segmentation:26+ somites, RNA in situ); (Segmentation:20-25 somites, RNA in situ); 5 more
- m6pr: (Pharyngula:Prim-25, RNA in situ) PMID:16411117; (Hatching:Long-pec, RNA in situ) PMID:16411117; 2 more
- col15a1b: (Segmentation:14-19 somites, RNA in situ)
- pth1r: (Larval:Day 6, RNA in situ) PMID:41406966
- vash2: (Hatching:Long-pec, RNA in situ); (Pharyngula:Prim-25, RNA in situ); 2 more
- wu:fj84e08: (Segmentation:20-25 somites, RNA in situ); (Pharyngula:Prim-5, RNA in situ); 2 more
- plxnb3: (Adult, RNA in situ) PMID:25556858
- tshz1: (Hatching:Long-pec, RNA in situ) PMID:17035100; (Larval:Day 4, RNA in situ) PMID:17035100; 1 more
- mars1: (Larval:Protruding-mouth, RNA in situ) PMID:34872004; (Hatching:Long-pec, RNA in situ) PMID:34872004; 2 more
- auts2b: (Pharyngula:Prim-5, RNA in situ) PMID:28626003; (Segmentation:14-19 somites, RNA in situ) PMID:28626003; 1 more
- cyribb: (Hatching:Long-pec, RNA in situ); (Larval:Day 5, RNA in situ); 1 more
- atp6v1f: (Segmentation:20-25 somites, RNA in situ); (Segmentation:26+ somites, RNA in situ); 1 more
- klhl35: (Adult, RNA in situ) PMID:25556858
- ndrg4: (Pharyngula:Prim-5, RNA in situ) PMID:18407257; (Pharyngula:Prim-5, RNA in situ); 5 more
- wu:fq34f01: (Pharyngula:Prim-25, RNA in situ)
- im:7158978: (Pharyngula:Prim-25, RNA in situ); (Pharyngula:Prim-15, RNA in situ)
- evi5l: (Adult, RNA in situ) PMID:25556858
- soul4: (Hatching:Pec-fin, RNA in situ) PMID:21440679; (Pharyngula:Prim-5, RNA in situ) PMID:21440679

Further genes annotated to more specific terms (272):
agr2, agrp, alcama, aldoaa, aldocb, angpt1, apoa1a, ar, arrb2b, atp1a2a, atp6v1c1b, baiap2a, baz1b, bcl6aa, bhlhe22, bmp5, bpifcl, cadm1a, cadm1b, cadm2b, calb2a, caln2, camk1gb, cart4, casp3a,
casp9, ccdc85al, cdh23, cdh6, celsr2, creb1a, crhbp, cry3a, cyfip1, cyfip2, cyp11a1.1, cyp11a1.2, cyp11c1, cyp17a1, cyp17a2, cyp21a2, dab1b, dacha, ddc, dlg1a, dlg2, dlg4b, dlgap1a, dmbx1b, dnaaf4,
drd2b, drd2l, dre-mir-153a, dre-mir-222, dyrk1aa, dyrk1ab, ebf3a, ednraa, elmo2, eno3, evlb, f11r.1, fabp10b, fabp7a, fbxo7, fdx1, fdx1b, fgf19, flot1a, flrt1b, foxk2a, foxp1a, fstl4, fstl5, fuca2,
fzd3b, fzd5, fzd9b, gabra3, gabra6b, gabrb1, gabrr3b, gad1a, gal, galnt18b, galr2a, galr2b, gdnfa, gfra1a, gfra1b, ghsra, ghsrb, gli2b, glra2, gnao1a, gnaq, gng13b, gper1, gria1b, gria3a,
grik1a, grm1a, grm1b, grm2a, grm2b, grm3, grm4, grm5a, grm5b, grm7p, hcn2b, hcrt, hes4, hif1al, hrh1, hrh3, hsd3b1, hsd3b2, htr1ab, htr2cl1, htr3a, htr3b, htr4, icn, icn2,
id2b, ift52, inab, irs1, kat5a, kcnd3, kcnj12b, kcnj15, kcnj2a, kcnk10a, kcnt1b, kcnt2b, kiss2, kita, klf4, limk1a, lrp2a, lrrk2, lsm7, mafaa, maoa, mbpa, mchr1a, mchr1b, mdh1aa,
mdh2, mir187, mir200a, mir219.1, mitfb, mpz, mrps33, msi1b, mt2, mtbl, mych, myclb, myh10, myo10l1, myo5aa, ndel1a, ndr2, negr1, neurod6a, nipa1, nipa2, nme5, nos1, nos2a, npy,
nr2f5, nsfa, ntn1b, opcml, opn5, oprk1, oxr1a, oxr1b, pafah1b1a, pafah1b1b, panx1a, panx1b, pard3ba, pcgf6, pde6d, pdlim3a, per2, pgk1, pir, pitpnc1a, pitpnc1b, plxnb2b, pmch, ppp3ca, ppp3cb,
prkcab, prkcbb, prkcg, prl2, prom1a, prom1b, prr12b, pvalb8, pyya, rab11a, rab11bb, rab33a, rab33ba, rap1b, rbfox1, rln1, robo1, robo2, s100a10a, s100s, s100t, s100z, s1pr2, scg2a, scrt1a,
scrt2, sdc3, sema4c, septin10, septin12, septin8a, septin8b, setd5, sh3bgr, sh3bgrl, sh3bgrl2, sh3bgrl3, six3a, six6a, slc16a2, slc17a6a, slco1c1, slit3, slitrk3b, sncb, sox1a, sox1b, spon1b, srsf5a, ssrp1a,
st8sia2, stau1, sub1a, sv2, syt1a, tcf4, tcf7l2, tenm1, tenm2a, tenm4, thraa, tnksa, tnksb, trpc3, trpc4a, trpc4b, trpc7b, tubgcp5, ucp2, wdr11, zic6, zmynd10

Structure: telencephalon
The anterior and dorsal forebrain neuromere. In ray-finned fishes and most pronounced in teleosts the roof plate of the embryonic telencephalon extends laterally with the effect that the paired alar plates forming the hemispheric walls roll out lateroventrally in a process called eversion. This is unlike the development in other vertebrate groups. From Neuroanatomy of the Zebrafish Brain.
Identifier: ZFA:0000079
Parent terms: is a anatomical entity; is a multi-tissue structure; part of forebrain
Child terms with annotated genes: optic recess (11); ventral telencephalon (251); olfactory bulb (268); dorsal telencephalon (290); telencephalic white matter (35); telencephalic ventricle (19); floor plate telencephalic region (4); telencephalic nucleus (141); dorso-rostral cluster (24)
